SAGA complex
Homo sapiens, Gene Ontology annotations

A SAGA-type histone acetyltransferase complex that deubiquitinates H2A and/or H2B. This complex is organized into several functional submodules: a structural core including the activator binding module and consisting of ADA1 or a homolog, members of the SPT and TAF protein families as well as promotor recruitment factor TRRAP/TRA1, a histone acetyltransferase (HAT) module consisting of GCN5/KAT2A or PCAF/KAT2B, ADA2, ADA3/NGG1, and SGF29 or homologues thereof, a histone deubiquitinase (DUB) module consisting of ATXN7/SGF73, ATXN7L3/SGF11, ENY2/SUS1 and USP22/UBP8 or homologues thereof, and in some taxa a splicing module consisting of SF3B3 and SF3B5 or homologues thereof (not in fungi). In budding yeast also contains Spt8 which distinguishes it from SAGA-like (SLIK) complex (GO:0046695).

Identifier: GO:0000124
Synonyms: Spt-Ada-Gcn5-acetyltransferase complex
Parent terms: is a SAGA-type complex; is a peptidase complex
Aspect: cellular component
Evidence codes: IBA biological aspect of ancestor; IDA direct assay; IEA electronic annotation; NAS non-traceable author statement

Genes annotated directly (25):
- SF3B5 (splicing factor 3b subunit 5): part of, NAS PMID:19114550
- TADA2B (transcriptional adaptor 2B): part of, NAS PMID:19114550; IEA
- TADA3 (transcriptional adaptor 3): part of, IDA PMID:11564863; NAS PMID:19114550; NAS PMID:9674425; IBA; 1 more
- KAT2B (lysine acetyltransferase 2B): part of, NAS PMID:17707232; NAS PMID:19114550; NAS PMID:9674425
- SGF29 (SAGA complex associated factor 29): part of, NAS PMID:19114550; IEA; IBA
- TAF10 (TATA-box binding protein associated factor 10): part of, IDA PMID:11564863; NAS PMID:19114550; IDA PMID:9674425; NAS PMID:9674425; 1 more
- SUPT7L (SPT7 like, STAGA complex subunit gamma): part of, IDA PMID:11564863; NAS PMID:19114550; IEA
- TADA1 (transcriptional adaptor 1): part of, IDA PMID:11564863; NAS PMID:19114550; IBA; IEA
- SUPT3H (SPT3 homolog, SAGA and STAGA complex component): part of, IDA PMID:11564863; NAS PMID:19114550; NAS PMID:9674425; IEA
- TAF6 (TATA-box binding protein associated factor 6): part of, IEA
- TAF9 (TATA-box binding protein associated factor 9): part of, IDA PMID:11564863; NAS PMID:19114550; IDA PMID:9674425; NAS PMID:9674425; 1 more
- SUPT20H (SPT20 homolog, SAGA complex component): part of, NAS PMID:19114550; IEA; IBA
- SF3B3 (splicing factor 3b subunit 3): part of, NAS PMID:19114550
- SUPT20HL1 (SUPT20H like 1): part of, IEA; IBA
- TAF12 (TATA-box binding protein associated factor 12): part of, IDA PMID:11564863; NAS PMID:19114550; IDA PMID:9674425; NAS PMID:9674425; 1 more
- TAF5L (TATA-box binding protein associated factor 5 like): part of, IDA PMID:11564863; NAS PMID:19114550; NAS PMID:9674425; IBA
- KAT2A (lysine acetyltransferase 2A): part of, IDA PMID:11564863; NAS PMID:19114550
- TADA2A (transcriptional adaptor 2A): part of, IDA PMID:9674425; NAS PMID:9674425
- ENY2 (ENY2 transcription and export complex 2 subunit): part of, IDA PMID:18206972; NAS PMID:19114550; IDA PMID:23591820; IDA PMID:27601583; 2 more
- TAF6L (TATA-box binding protein associated factor 6 like): part of, IDA PMID:11564863; NAS PMID:19114550; NAS PMID:9674425; IEA
- TRRAP (transformation/transcription domain associated protein): part of, IDA PMID:11564863; NAS PMID:19114550; NAS PMID:9674425; NAS PMID:9885574; 1 more
- SUPT20HL2 (SUPT20H like 2): part of, IEA; IBA
- USP22 (ubiquitin specific peptidase 22): part of, IDA PMID:18206972; IDA PMID:18206973; NAS PMID:19114550; IDA PMID:27601583
- ATXN7 (ataxin 7): part of, NAS PMID:19114550
- ATXN7L3 (ataxin 7 like 3): part of, IDA PMID:18206972; NAS PMID:19114550; IDA PMID:27601583; IBA; 1 more
